Phenotype: Seizure (part 1 of 7)
Species: Homo sapiens
Database: Human Phenotype Ontology gene annotations
Description: A seizure is an intermittent abnormality of nervous system physiology characterized by a transient occurrence of signs and/or symptoms due to abnormal excessive or synchronous neuronal activity in the brain.
Identifier: HP:0001250
Synonyms: Epileptic seizure; Seizures
Parent terms: is a Abnormal nervous system physiology
Child terms with annotated genes: Bilateral tonic-clonic seizure (437); Status epilepticus (230); Generalized-onset seizure (403); Focal-onset seizure (389); Symptomatic seizures (40); Dialeptic seizure (277); Reflex seizure (26); Motor seizure (502); Nocturnal seizures (22); Neonatal seizure (12); Infection-related seizure (172); Non-motor seizure (221)

Genes with this phenotype in their diseases (1811):
- AARS1: Non-specific early-onset epileptic encephalopathy (ORPHA:442835, frequent)
- AASS: hyperlysinemia (OMIM:238700, 1/2); Saccharopinuria (ORPHA:3124, occasional); Hyperlysinemia (ORPHA:2203, frequent)
- ABAT: Gamma-aminobutyric acid transaminase deficiency (ORPHA:2066, frequent); GABA aminotransaminase deficiency (OMIM:613163, 2/2)
- ABCA2: intellectual developmental disorder with poor growth and with or without seizures or ataxia (OMIM:618808, 1/3)
- ABCA5: Gingival fibromatosis-hypertrichosis syndrome (ORPHA:2026, occasional)
- ABCB7: X-linked sideroblastic anemia and spinocerebellar ataxia (ORPHA:2802, very rare); X-linked sideroblastic anemia with ataxia (OMIM:301310, 1/1)
- ABCC6: Generalized arterial calcification of infancy (ORPHA:51608, very rare)
- ABCC8: Transient neonatal diabetes mellitus (ORPHA:99886, occasional); hypoglycemia, leucine-induced (OMIM:240800); DEND syndrome (ORPHA:79134, frequent)
- ABCD1: CADDS (ORPHA:369942, frequent); adrenoleukodystrophy (OMIM:300100); X-linked cerebral adrenoleukodystrophy (ORPHA:139396, occasional)
- ACADM (acyl-CoA dehydrogenase medium chain): medium chain acyl-CoA dehydrogenase deficiency (OMIM:201450)
- ACADS: short chain acyl-CoA dehydrogenase deficiency (OMIM:201470); Short chain acyl-CoA dehydrogenase deficiency (ORPHA:26792, occasional)
- ACADSB: 2-methylbutyryl-CoA dehydrogenase deficiency (ORPHA:79157, occasional); 2-methylbutyryl-CoA dehydrogenase deficiency (OMIM:610006)
- ACAT1: Beta-ketothiolase deficiency (ORPHA:134, occasional)
- ACBD6: neurodevelopmental disorder with progressive movement abnormalities (OMIM:620785, 3/3)
- ACOX1: peroxisomal acyl-CoA oxidase deficiency (OMIM:264470, 3/5); Peroxisomal acyl-CoA oxidase deficiency (ORPHA:2971, very frequent); Mitchell syndrome (OMIM:618960)
- ACP5: Spondyloenchondrodysplasia (ORPHA:1855, very rare)
- ACSF3: Combined malonic and methylmalonic acidemia (ORPHA:289504, frequent)
- ACTA2: Moyamoya disease (ORPHA:2573, frequent)
- ACTB: Baraitser-Winter syndrome 1 (OMIM:243310); Baraitser-Winter cerebrofrontofacial syndrome (ORPHA:2995, very frequent)
- ACTG1: Baraitser-winter syndrome 2 (OMIM:614583, 7/8); Baraitser-Winter cerebrofrontofacial syndrome (ORPHA:2995, very frequent)
- ACTL6B: Non-specific early-onset epileptic encephalopathy (ORPHA:442835, frequent); developmental and epileptic encephalopathy, 76 (OMIM:618468, 11/11)
- ACVR1: Fibrodysplasia ossificans progressiva (ORPHA:337, very rare)
- ACVRL1: Hereditary hemorrhagic telangiectasia (ORPHA:774, occasional); telangiectasia, hereditary hemorrhagic, type 2 (OMIM:600376)
- ACY1 (aminoacylase 1): Aminoacylase 1 deficiency (ORPHA:137754, occasional); aminoacylase 1 deficiency (OMIM:609924)
- ADA2: Sneddon syndrome (ORPHA:820, occasional); Sneddon syndrome (OMIM:182410)
- ADAM22: developmental and epileptic encephalopathy, 61 (OMIM:617933, 1/1)
- ADAMTS3: Hennekam syndrome (ORPHA:2136, frequent)
- ADAMTSL2: geleophysic dysplasia 1 (OMIM:231050)
- ADAR: Aicardi-Goutières syndrome (ORPHA:51, frequent)
- ADARB1: neurodevelopmental disorder with hypotonia, microcephaly, and seizures (OMIM:618862, 4/4)
- ADAT3: intellectual disability-strabismus syndrome (OMIM:615286, 3/24); Intellectual disability-strabismus syndrome (ORPHA:363528, occasional)
- ADD3: cerebral palsy, spastic quadriplegic, 3 (OMIM:617008, 1/4)
- ADGRG1: Bilateral frontoparietal polymicrogyria (ORPHA:101070, very frequent); bilateral frontoparietal polymicrogyria (OMIM:606854, 4/5); Bilateral perisylvian polymicrogyria (ORPHA:98889, frequent); 1 more
- ADGRL1: developmental delay, behavioral abnormalities, and neuropsychiatric disorders (OMIM:620065, 2/9)
- ADK: adenosine kinase deficiency (OMIM:614300, 6/6)
- ADNP: Helsmoortel-Van der Aa syndrome (ORPHA:404448, very rare); ADNP-related multiple congenital anomalies - intellectual disability - autism spectrum disorder (OMIM:615873, 1/10)
- ADPRS: neurodegeneration, childhood-onset, stress-induced, with variable ataxia and seizures (OMIM:618170, 6/11)
- ADSL (adenylosuccinate lyase): Adenylosuccinate lyase deficiency (ORPHA:46, very frequent); adenylosuccinate lyase deficiency (OMIM:103050)
- AFG2A: microcephaly-intellectual disability-sensorineural hearing loss-epilepsy-abnormal muscle tone syndrome (OMIM:616577, 13/14); Microcephaly-intellectual disability-sensorineural hearing loss-epilepsy-abnormal muscle tone syndrome (ORPHA:457351, frequent)
- AFG2B: neurodevelopmental disorder with hearing loss and spasticity (OMIM:619616, 13/18)
- AGA: Aspartylglucosaminuria (ORPHA:93, occasional); aspartylglucosaminuria (OMIM:208400)
- AGO1: neurodevelopmental disorder with language delay and behavioral abnormalities, with or without seizures (OMIM:620292, 14/29)
- AGO2: Lessel-Kreienkamp syndrome (OMIM:619149, 8/18)
- AGTPBP1: Pontocerebellar hypoplasia type 1 (ORPHA:2254, occasional)
- AHDC1 (AT-hook DNA binding motif containing 1): AHDC1-related intellectual disability-obstructive sleep apnea-mild dysmorphism syndrome (ORPHA:412069, frequent); AHDC1-related intellectual disability - obstructive sleep apnea - mild dysmorphism syndrome (OMIM:615829, 14/30)
- AHI1: Joubert syndrome with ocular anomaly (ORPHA:220493, occasional); Isolated Joubert syndrome (ORPHA:475, occasional)
- AHSG: Alopecia-intellectual disability syndrome (ORPHA:2850, frequent)
- AIFM1 (apoptosis inducing factor mitochondria associated 1): severe X-linked mitochondrial encephalomyopathy (OMIM:300816, 1/2); spondyloepimetaphyseal dysplasia, Bieganski type (OMIM:300232)
- AIMP1: leukodystrophy, hypomyelinating, 3 (OMIM:260600, 2/5)
- AIMP2: leukodystrophy, hypomyelinating, 17 (OMIM:618006, 4/4)
- AIP: Prolactinoma (ORPHA:2965, occasional)
- AIPL1: Leber congenital amaurosis (ORPHA:65, frequent)
- AIRE: autoimmune polyendocrine syndrome type 1 (OMIM:240300, 2/15)
- AKT1: Proteus syndrome (ORPHA:744, occasional); Meningioma (ORPHA:2495, frequent)
- AKT3: Megalencephaly-polymicrogyria-postaxial polydactyly-hydrocephalus syndrome (ORPHA:83473, frequent); Hemimegalencephaly (ORPHA:99802, very frequent); megalencephaly-polymicrogyria-polydactyly-hydrocephalus syndrome 2 (OMIM:615937, occasional)
- ALDH18A1: Autosomal dominant spastic paraplegia type 9A (ORPHA:447753, occasional); ALDH18A1-related de Barsy syndrome (OMIM:219150)
- ALDH3A2: Sjögren-Larsson syndrome (ORPHA:816, frequent); Sjogren-Larsson syndrome (OMIM:270200)
- ALDH4A1: hyperprolinemia type 2 (OMIM:239510); Hyperprolinemia type 2 (ORPHA:79101, very frequent)
- ALDH5A1: succinic semialdehyde dehydrogenase deficiency (OMIM:271980, 27/62)
- ALDH7A1: Pyridoxine-dependent-developmental and epileptic encephalopathy (ORPHA:3006, obligate)
- ALDOB: hereditary fructose intolerance (OMIM:229600); Hereditary fructose intolerance (ORPHA:469, very rare)
- ALG1: ALG1-congenital disorder of glycosylation (OMIM:608540); ALG1-CDG (ORPHA:79327, very frequent)
- ALG11: ALG11-congenital disorder of glycosylation (OMIM:613661, 2/2); ALG11-CDG (ORPHA:280071, very frequent)
- ALG12 (ALG12 alpha-1,6-mannosyltransferase): ALG12-CDG (ORPHA:79324, occasional)
- ALG13: developmental and epileptic encephalopathy, 36 (OMIM:300884, 2/2)
- ALG14: (OMIM:619031, 2/2)
- ALG2: ALG2-CDG (ORPHA:79326, frequent)
- ALG3: ALG3-CDG (ORPHA:79321, frequent); ALG3-congenital disorder of glycosylation (OMIM:601110, 1/1)
- ALG6: ALG6-congenital disorder of glycosylation 1C (OMIM:603147, 1/1); ALG6-CDG (ORPHA:79320, frequent)
- ALG8: ALG8-CDG (ORPHA:79325, frequent)
- ALG9: ALG9-congenital disorder of glycosylation (OMIM:608776, 5/5); ALG9-CDG (ORPHA:79328, very frequent)
- ALK: Large/giant congenital melanocytic nevus (ORPHA:626, occasional)
- ALKBH8: intellectual developmental disorder, autosomal recessive 71 (OMIM:618504, 6/7)
- ALMS1: Leber congenital amaurosis (ORPHA:65, frequent)
- ALPL (alkaline phosphatase, biomineralization associated): infantile hypophosphatasia (OMIM:241500); childhood hypophosphatasia (OMIM:241510)
- ALX4 (ALX homeobox 4): Potocki-Shaffer syndrome (ORPHA:52022, frequent); Enlarged parietal foramina (ORPHA:60015, very rare)
- AMACR: alpha-methylacyl-CoA racemase deficiency (OMIM:614307, 1/2); Congenital bile acid synthesis defect type 4 (ORPHA:79095, frequent)
- AMER1: osteopathia striata with cranial sclerosis (OMIM:300373)
- AMFR: spastic paraplegia 89, autosomal recessive (OMIM:620379, 4/20)
- AMPD2: pontocerebellar hypoplasia type 9 (OMIM:615809, 6/8)
- AMT: glycine encephalopathy 2 (OMIM:620398, 14/14)
- ANGPTL6: Familial cerebral saccular aneurysm (ORPHA:231160, frequent)
- ANK1: 8p11.2 deletion syndrome (ORPHA:251066, occasional)
- ANK3: intellectual developmental disorder, autosomal recessive 37 (OMIM:615493, 3/5); ANK3-related intellectual disability-sleep disturbance syndrome (ORPHA:356996, occasional)
- ANKH: Familial calcium pyrophosphate deposition (ORPHA:1416, very rare)
- ANKLE2: microcephaly 16, primary, autosomal recessive (OMIM:616681, 1/2)
- ANKRD11: KBG syndrome (ORPHA:2332, occasional); 16q24.3 microdeletion syndrome (ORPHA:261250, frequent); KBG syndrome (OMIM:148050, occasional)
- ANKRD17: Chopra-Amiel-Gordon syndrome (OMIM:619504, 9/33)
- ANO1 (anoctamin 1): Moyamoya disease (ORPHA:2573, frequent)
- ANOS1: Kallmann syndrome (ORPHA:478, occasional)
- ANTXR1: GAPO syndrome (OMIM:230740, very rare)
- AP1G1: Usmani-Riazuddin syndrome, autosomal recessive (OMIM:619548, 2/3); Usmani-Riazuddin syndrome, autosomal dominant (OMIM:619467, 3/7)
- AP1S2: syndromic X-linked intellectual disability 5 (OMIM:304340)
- AP3B2: Non-specific early-onset epileptic encephalopathy (ORPHA:442835, frequent); developmental and epileptic encephalopathy, 48 (OMIM:617276, 8/8)
- AP4B1: Severe intellectual disability and progressive spastic paraplegia (ORPHA:280763, occasional); hereditary spastic paraplegia 47 (OMIM:614066)
- AP4E1: hereditary spastic paraplegia 51 (OMIM:613744, 3/10); Severe intellectual disability and progressive spastic paraplegia (ORPHA:280763, occasional)
- AP4M1: hereditary spastic paraplegia 50 (OMIM:612936); Severe intellectual disability and progressive spastic paraplegia (ORPHA:280763, occasional)
- AP4S1: Severe intellectual disability and progressive spastic paraplegia (ORPHA:280763, occasional)
- APC2: Sotos syndrome (ORPHA:821, frequent); intellectual developmental disorder, autosomal recessive 74 (OMIM:617169, 1/1)
- APOE: Alzheimer disease 3 (OMIM:607822)
- APP (amyloid beta precursor protein): Early-onset autosomal dominant Alzheimer disease (ORPHA:1020, very frequent); ABeta amyloidosis, Italian type (ORPHA:324713, frequent); ABeta amyloidosis, Dutch type (ORPHA:100006, frequent)
- APTX: coenzyme Q10 deficiency, primary, 1 (OMIM:607426)
- AQP2: Arginine vasopressin resistance (ORPHA:223, occasional); diabetes insipidus, nephrogenic, autosomal (OMIM:125800)
- AQP4: Megalencephalic leukoencephalopathy with subcortical cysts (ORPHA:2478, frequent); megalencephalic leukoencephalopathy with subcortical cysts 4, remitting (OMIM:620448, 2/2)
- ARCN1: short stature, rhizomelic, with microcephaly, micrognathia, and developmental delay (OMIM:617164, 1/4)
- ARF1: periventricular nodular heterotopia 8 (OMIM:618185, 2/3)
- ARFGEF2: periventricular heterotopia with microcephaly, autosomal recessive (OMIM:608097)
- ARG1: Argininemia (ORPHA:90, frequent); arginase deficiency (OMIM:207800)
- ARHGAP31: Adams-Oliver syndrome (ORPHA:974, occasional); Adams-Oliver syndrome 1 (OMIM:100300)
- ARHGDIA: nephrotic syndrome, type 8 (OMIM:615244)
- ARID1A: Coffin-Siris syndrome (ORPHA:1465, frequent); intellectual disability, autosomal dominant 14 (OMIM:614607, 1/3)
- ARID1B (AT-rich interaction domain 1B): Coffin-Siris syndrome (ORPHA:1465, frequent); 6q25.2q25.3 microdeletion syndrome (ORPHA:251056, occasional); Coffin-Siris syndrome 1 (OMIM:135900, 3/9)
- ARID2: Coffin-Siris syndrome (ORPHA:1465, frequent)
- ARL13B: Isolated Joubert syndrome (ORPHA:475, occasional)
- ARL3: Isolated Joubert syndrome (ORPHA:475, occasional)
- ARL6: Bardet-Biedl syndrome (ORPHA:110, occasional)
- ARL6IP6: Cutis marmorata telangiectatica congenita (ORPHA:1556, very frequent)
- ARMC9: Joubert syndrome 30 (OMIM:617622, 2/11); Isolated Joubert syndrome (ORPHA:475, occasional)
- ARNT2 (aryl hydrocarbon receptor nuclear translocator 2): Septo-optic dysplasia spectrum (ORPHA:3157, frequent)
- ARSA: Metachromatic leukodystrophy, adult form (ORPHA:309271, very rare); Metachromatic leukodystrophy, juvenile form (ORPHA:309263, occasional); metachromatic leukodystrophy, juvenile form (OMIM:250100); 1 more
- ARSB: mucopolysaccharidosis type 6 (OMIM:253200, 5/28)
- ARVCF: 22q11.2 deletion syndrome (ORPHA:567, occasional)
- ARX: Partington syndrome (OMIM:309510, 12/40); Early infantile developmental and epileptic encephalopathy (ORPHA:1934, obligate); corpus callosum agenesis-abnormal genitalia syndrome (OMIM:300004); 5 more
- ASAH1 (N-acylsphingosine amidohydrolase 1): Farber disease (ORPHA:333, occasional); Spinal muscular atrophy-progressive myoclonic epilepsy syndrome (ORPHA:2590, obligate)
- ASCC3: intellectual developmental disorder, autosomal recessive 81 (OMIM:620700, 6/9)
- ASCL1: Haddad syndrome (ORPHA:99803, frequent)
- ASH1L (ASH1 like histone lysine methyltransferase): intellectual developmental disorder, autosomal dominant 52 (OMIM:617796, 2/7)
- ASL: Argininosuccinic aciduria (ORPHA:23, frequent); argininosuccinic aciduria (OMIM:207900)
- ASNS: congenital microcephaly - severe encephalopathy - progressive cerebral atrophy syndrome (OMIM:615574, 1/1)
- ASPA: Mild Canavan disease (ORPHA:314918, occasional); Severe Canavan disease (ORPHA:314911, frequent)
- ASPM: microcephaly 5, primary, autosomal recessive (OMIM:608716, 1/21)
- ASPNAT: N-acetylaspartate deficiency (OMIM:614063, 1/1)
- ASS1: citrullinemia type I (OMIM:215700)
- ASXL1: Bohring-Opitz syndrome (ORPHA:97297, occasional); Bohring-Opitz syndrome (OMIM:605039, 3/6)
- ASXL2: Shashi-Pena syndrome (OMIM:617190, 3/6)
- ASXL3: Bainbridge-Ropers syndrome (OMIM:615485, 4/15); Bainbridge-Ropers syndrome (ORPHA:352577, occasional)
- ATAD1: Hereditary hyperekplexia (ORPHA:3197, occasional); hyperekplexia 4 (OMIM:618011, 2/2)
- ATAD3A (ATPase family AAA domain containing 3A): Ocular anomalies-axonal neuropathy-developmental delay syndrome (ORPHA:496790, very rare); pontocerebellar hypoplasia, hypotonia, and respiratory insufficiency syndrome, neonatal lethal (OMIM:618810, 10/21)
- ATG7: spinocerebellar ataxia, autosomal recessive 31 (OMIM:619422, 2/12)
- ATIC (5-aminoimidazole-4-carboxamide ribonucleotide formyltransferase/IMP cyclohydrolase): AICA-ribosiduria (ORPHA:250977, very frequent); AICA-ribosiduria (OMIM:608688, 1/1)
- ATM: Ataxia-telangiectasia (ORPHA:100, frequent); Familial colorectal cancer Type X (ORPHA:440437, frequent); ataxia telangiectasia (OMIM:208900, 1/2)
- ATN1: Dentatorubral pallidoluysian atrophy (ORPHA:101, frequent); dentatorubral-pallidoluysian atrophy (OMIM:125370, 24/51); congenital hypotonia, epilepsy, developmental delay, and digital anomalies (OMIM:618494, 5/8)
- ATP10A (ATPase phospholipid transporting 10A (putative)): Angelman syndrome due to imprinting defect in 15q11-q13 (ORPHA:411515, frequent)
- ATP11A: leukodystrophy, hypomyelinating, 24 (OMIM:619851, 1/1)
- ATP13A2: Kufor-Rakeb syndrome (OMIM:606693, occasional)
- ATP1A1: hypomagnesemia, seizures, and impaired intellectual development 2 (OMIM:618314, 3/3)
- ATP1A2: Non-specific early-onset epileptic encephalopathy (ORPHA:442835, frequent); Alternating hemiplegia of childhood (ORPHA:2131, frequent)
- ATP1A3: Non-specific early-onset epileptic encephalopathy (ORPHA:442835, frequent); cerebellar ataxia-areflexia-pes cavus-optic atrophy-sensorineural hearing loss syndrome (OMIM:601338, 1/10); Cerebellar ataxia-areflexia-pes cavus-optic atrophy-sensorineural hearing loss syndrome (ORPHA:1171, occasional); 3 more
- ATP2A2: Darier disease (OMIM:124200); Darier disease (ORPHA:218, occasional)
- ATP2B1 (ATPase plasma membrane Ca2+ transporting 1): intellectual developmental disorder, autosomal dominant 66 (OMIM:619910, 4/12)
- ATP5F1A (ATP synthase F1 subunit alpha): mitochondrial complex V (ATP synthase) deficiency, nuclear type 4B (OMIM:615228, 2/2); combined oxidative phosphorylation deficiency 22 (OMIM:616045, 1/2); Isolated ATP synthase deficiency (ORPHA:254913, frequent)
- ATP5F1D: Isolated ATP synthase deficiency (ORPHA:254913, frequent)
- ATP5F1E: Isolated ATP synthase deficiency (ORPHA:254913, frequent)
- ATP5MK: Isolated ATP synthase deficiency (ORPHA:254913, frequent)
- ATP5PO: Isolated ATP synthase deficiency (ORPHA:254913, frequent); mitochondrial complex V (ATP synthase) deficiency, nuclear type 7 (OMIM:620359, 1/1)
- ATP6AP1 (ATPase H+ transporting accessory protein 1): immunodeficiency 47 (OMIM:300972, 6/11)
- ATP6AP2: intellectual developmental disorder, X-linked, syndromic, Hedera type (OMIM:300423, 1/1); X-linked parkinsonism-spasticity syndrome (ORPHA:363654, occasional)
- ATP6V0A1: neurodevelopmental disorder with epilepsy and brain atrophy (OMIM:619971, 7/7); developmental and epileptic encephalopathy 104 (OMIM:619970, 2/2)
- ATP6V0A2: autosomal recessive cutis laxa type 2A (OMIM:219200); Autosomal recessive cutis laxa type 2, classic type (ORPHA:357074, frequent)
- ATP6V1A: autosomal recessive cutis laxa type 2D (OMIM:617403, 2/3); Non-specific early-onset epileptic encephalopathy (ORPHA:442835, frequent); Autosomal recessive cutis laxa type 2, classic type (ORPHA:357074, frequent)
- ATP6V1B2: Autosomal dominant deafness-onychodystrophy syndrome (ORPHA:79499, occasional); Zimmermann-Laband syndrome (ORPHA:3473, occasional)
- ATP6V1E1: Autosomal recessive cutis laxa type 2, classic type (ORPHA:357074, frequent)
- ATP7A: Menkes disease (ORPHA:565, very frequent); occipital horn syndrome (OMIM:304150, 3/4); Menkes disease (OMIM:309400, 1/1)
- ATP7B: Wilson disease (OMIM:277900, 1/14); Wilson disease (ORPHA:905, occasional)
- ATP8A2: Dysequilibrium syndrome (ORPHA:1766, frequent)
- ATP9A: neurodevelopmental disorder with poor growth and behavioral abnormalities (OMIM:620242, 1/3)
- ATPAF2 (ATP synthase mitochondrial F1 complex assembly factor 2): Isolated ATP synthase deficiency (ORPHA:254913, frequent)
- ATR: Seckel syndrome 1 (OMIM:210600)
- ATRX: X-linked alpha-thalassemia-intellectual disability syndrome (ORPHA:847, frequent); intellectual disability-hypotonic facies syndrome, X-linked, 1 (OMIM:309580, 35%); alpha-thalassemia/impaired intellectual development syndrome, X-linked (OMIM:301040, 1/1)
- ATXN10: spinocerebellar ataxia type 10 (OMIM:603516)
- ATXN7L3: Harel-Tora neurodevelopmental syndrome (OMIM:621377, 2/9)
- AUH: 3-methylglutaconic aciduria type 1 (ORPHA:67046, occasional)
- AUTS2 (activator of transcription and developmental regulator AUTS2): Autism spectrum disorder due to AUTS2 deficiency (ORPHA:352490, occasional)
- AVPR2: Arginine vasopressin resistance (ORPHA:223, occasional); diabetes insipidus, nephrogenic, X-linked (OMIM:304800)
- B3GALNT2: Muscle-eye-brain disease (ORPHA:588, frequent); Walker-Warburg syndrome (ORPHA:899, occasional)
- B3GALT6: B3GALT6-related spondylodysplastic Ehlers-Danlos syndrome (ORPHA:536467, occasional)
- B3GLCT: Peters plus syndrome (OMIM:261540)
- B4GAT1: muscular dystrophy-dystroglycanopathy (congenital with brain and eye anomalies), type A13 (OMIM:615287, 1/1); Walker-Warburg syndrome (ORPHA:899, occasional)
- B9D1: Isolated Joubert syndrome (ORPHA:475, occasional)
- B9D2: Meckel syndrome, type 10 (OMIM:614175); Isolated Joubert syndrome (ORPHA:475, occasional)
- BANK1: Systemic lupus erythematosus (ORPHA:536, occasional)
- BAP1: Meningioma (ORPHA:2495, frequent); Kury-Isidor syndrome (OMIM:619762, 6/11)
- BBIP1 (BBSome interacting protein 1): Bardet-Biedl syndrome (ORPHA:110, occasional)
- BBS1: Bardet-Biedl syndrome (ORPHA:110, occasional)
- BBS10: Bardet-Biedl syndrome 10 (OMIM:615987, 1/1); Bardet-Biedl syndrome (ORPHA:110, occasional)
- BBS12: Bardet-Biedl syndrome (ORPHA:110, occasional)
- BBS2: Bardet-Biedl syndrome (ORPHA:110, occasional)
- BBS4: Bardet-Biedl syndrome (ORPHA:110, occasional)
- BBS5: Bardet-Biedl syndrome (ORPHA:110, occasional)
- BBS7 (Bardet-Biedl syndrome 7): Bardet-Biedl syndrome (ORPHA:110, occasional)
- BBS9: Bardet-Biedl syndrome (ORPHA:110, occasional)
- BCAP31: CADDS (ORPHA:369942, frequent); severe motor and intellectual disabilities-sensorineural deafness-dystonia syndrome (OMIM:300475, 3/6)
- BCAS3: Hengel-Maroofian-Schols syndrome (OMIM:619641, 7/15)
- BCKDHA: maple syrup urine disease type 1A (OMIM:248600)
- BCKDHB: maple syrup urine disease type 1B (OMIM:620698, 2/2)
- BCKDK: branched-chain keto acid dehydrogenase kinase deficiency (OMIM:614923, 11/25)
- BCL10: immunodeficiency 37 (OMIM:616098, 1/1)
- BCL11B: immunodeficiency 49 (OMIM:617237, 1/1)
- BCOR (BCL6 corepressor): Microphthalmia, Lenz type (ORPHA:568, occasional); microphthalmia, syndromic 2 (OMIM:300166, occasional); microphthalmia, syndromic 1 (OMIM:309800, 1/4)
- BCORL1: Shukla-Vernon syndrome (OMIM:301029, 3/7)
- BCR: Distal 22q11.2 microdeletion syndrome (ORPHA:261330, occasional)
- BCS1L: mitochondrial complex III deficiency nuclear type 1 (OMIM:124000)
- BDNF: Congenital central hypoventilation syndrome (ORPHA:661, occasional)
- BICRA: Coffin-Siris syndrome 12 (OMIM:619325, 2/12)
- BLK: Systemic lupus erythematosus (ORPHA:536, occasional)
- BLTP1: Alkuraya-Kucinskas syndrome (OMIM:617822, very rare)
- BMP2: 20p12.3 microdeletion syndrome (ORPHA:261295, occasional)
- BMP4: Microphthalmia with brain and digit anomalies (ORPHA:139471, occasional)
- BMPR1A: Familial colorectal cancer Type X (ORPHA:440437, frequent)
- BOLA3: multiple mitochondrial dysfunctions syndrome 2 (OMIM:614299, 1/1); Multiple mitochondrial dysfunctions syndrome type 2 (ORPHA:401874, occasional)
- BORCS5: Infantile osteopetrosis with neuroaxonal dysplasia (ORPHA:85179, frequent)
- BORCS8: neurodegeneration, infantile-onset, with optic atrophy and brain abnormalities (OMIM:620987, 2/3)
- BPTF: 17q24.2 microdeletion syndrome (ORPHA:529962, frequent)
- BRAF: Craniopharyngioma (ORPHA:54595, very rare); Large/giant congenital melanocytic nevus (ORPHA:626, occasional); LEOPARD syndrome 3 (OMIM:613707, 1/1); 2 more
- BRAT1: neurodevelopmental disorder with cerebellar atrophy and with or without seizures (OMIM:618056)
- BRCA2: Familial colorectal cancer Type X (ORPHA:440437, frequent)
- BRD4: Cornelia de Lange syndrome (ORPHA:199, occasional)
- BRPF1: Distal deletion 3p syndrome (ORPHA:1620, occasional)
- BSCL2: Progressive encephalopathy-severe neurodegeneration-lipodystrophy syndrome (ORPHA:363400, frequent); severe neurodegenerative syndrome with lipodystrophy (OMIM:615924)
- BTD: biotinidase deficiency (OMIM:253260, 22/31); Biotinidase deficiency (ORPHA:79241, frequent)
- BUB1: Mosaic variegated aneuploidy syndrome (ORPHA:1052, occasional)
- BUB1B: Mosaic variegated aneuploidy syndrome (ORPHA:1052, occasional); mosaic variegated aneuploidy syndrome 1 (OMIM:257300, 2/10)
- BUB3: Mosaic variegated aneuploidy syndrome (ORPHA:1052, occasional)
- C12orf57: temtamy syndrome (OMIM:218340, 5/5)
- C2orf69: combined oxidative phosphorylation deficiency 53 (OMIM:619423, 11/11)
- C4A: Behçet disease (ORPHA:117, occasional); Systemic lupus erythematosus (ORPHA:536, occasional)
- C4B: Systemic lupus erythematosus (ORPHA:536, occasional)
- CA8: Dysequilibrium syndrome (ORPHA:1766, frequent)
- CABP4: Leber congenital amaurosis (ORPHA:65, frequent)
- CACHD1: Davis-Wells syndrome (OMIM:621566, 1/4)
- CACNA1A: Non-specific early-onset epileptic encephalopathy (ORPHA:442835, frequent); migraine, familial hemiplegic, 1 (OMIM:141500, occasional); Alternating hemiplegia of childhood (ORPHA:2131, frequent)
- CACNA1B: Non-specific early-onset epileptic encephalopathy (ORPHA:442835, frequent); neurodevelopmental disorder with seizures and nonepileptic hyperkinetic movements (OMIM:618497)
- CACNA1C: Timothy syndrome (OMIM:601005, 3/17); neurodevelopmental disorder with hypotonia, language delay, and skeletal defects with or without seizures (OMIM:620029, 12/25)
- CACNA1D (calcium voltage-gated channel subunit alpha1 D): Primary hyperaldosteronism-seizures-neurological abnormalities syndrome (ORPHA:369929, very frequent)
- CACNA1E (calcium voltage-gated channel subunit alpha1 E): Early infantile developmental and epileptic encephalopathy (ORPHA:1934, obligate)
- CACNA1G: spinocerebellar ataxia 42, early-onset, severe, with neurodevelopmental deficits (OMIM:618087, 2/4)
- CACNA1I: neurodevelopmental disorder with speech impairment and with or without seizures (OMIM:620114, 4/6)
- CACNA2D1: Non-specific early-onset epileptic encephalopathy (ORPHA:442835, frequent)
- CACNA2D2: cerebellar atrophy with seizures and variable developmental delay (OMIM:618501, 3/3)
- CAD: developmental and epileptic encephalopathy, 50 (OMIM:616457, 5/5)
- CALM2: long QT syndrome 15 (OMIM:616249, 1/5)
- CAMK2B: intellectual developmental disorder, autosomal dominant 54 (OMIM:617799, 4/20)
- CAMKMT (calmodulin-lysine N-methyltransferase): 2p21 microdeletion syndrome (ORPHA:163693, frequent)
- CAMLG: congenital disorder of glycosylation, type IIz (OMIM:620201, 1/1)
- CAMSAP1: cortical dysplasia, complex, with other brain malformations 12 (OMIM:620316, 6/7)
- CAMTA1: cerebellar dysfunction with variable cognitive and behavioral abnormalities (OMIM:614756, 1/11)
- CARS1: microcephaly, developmental delay, and brittle hair syndrome (OMIM:618891, 1/4)
- CASK (calcium/calmodulin dependent serine protein kinase): syndromic X-linked intellectual disability Najm type (OMIM:300749, 3/6); Early infantile developmental and epileptic encephalopathy (ORPHA:1934, obligate); FG syndrome 4 (OMIM:300422, 5/8); 1 more
- CASP10: Autoimmune lymphoproliferative syndrome (ORPHA:3261, very rare)
- CASP2: intellectual developmental disorder, autosomal recessive 80, with variant lissencephaly (OMIM:620653, 1/3)
- CASQ2: catecholaminergic polymorphic ventricular tachycardia 1 (OMIM:604772); catecholaminergic polymorphic ventricular tachycardia 2 (OMIM:611938)
- CASR: epilepsy, idiopathic generalized, susceptibility to, 8 (OMIM:612899, 9/9); autosomal dominant hypocalcemia 1 (OMIM:601198, 9/27)
- CASZ1: 1p36 deletion syndrome (ORPHA:1606, frequent)
- CBS: Homocystinuria due to cystathionine beta-synthase deficiency (ORPHA:394, occasional); classic homocystinuria (OMIM:236200)
- CBY1: Isolated Joubert syndrome (ORPHA:475, occasional)
- CC2D2A: Joubert syndrome with oculorenal defect (ORPHA:2318, occasional); Joubert syndrome with hepatic defect (ORPHA:1454, occasional); Joubert syndrome 9 (OMIM:612285, 5/20)
- CCBE1: Hennekam lymphangiectasia-lymphedema syndrome 1 (OMIM:235510); Hennekam syndrome (ORPHA:2136, frequent)
- CCDC141: Kallmann syndrome (ORPHA:478, occasional)
- CCDC47: trichohepatoneurodevelopmental syndrome (OMIM:618268, 1/3)
- CCDC78 (coiled-coil domain containing 78): congenital myopathy with internal nuclei and atypical cores (OMIM:614807, 1/5)
- CCDC88C (coiled-coil and HOOK domain protein 88C): hydrocephalus, nonsyndromic, autosomal recessive 1 (OMIM:236600, 1/1)
- CCM2: cerebral cavernous malformation 2 (OMIM:603284); Familial cerebral cavernous malformation (ORPHA:221061, very frequent); cerebral cavernous malformation 1 (OMIM:116860)
- CCND2: Megalencephaly-polymicrogyria-postaxial polydactyly-hydrocephalus syndrome (ORPHA:83473, frequent)
- CCNQ: Syndactyly-telecanthus-anogenital and renal malformations syndrome (ORPHA:140952, occasional)
- CCR1: Behçet disease (ORPHA:117, occasional)
- CCT3: neurodevelopmental disorder with speech or visual impairment and brain hypomyelination (OMIM:621034, 1/4)
- CD274: infantile onset multisystem autoimmune disease 5 (OMIM:621235, 1/2)
- CD4: Whipple disease (ORPHA:3452, occasional)
- CD96: C syndrome (OMIM:211750); C syndrome (ORPHA:1308, frequent)
- CDC42: Takenouchi-Kosaki syndrome (OMIM:616737, very rare); Takenouchi-Kosaki syndrome (ORPHA:487796, occasional)
- CDH11: Branchioskeletogenital syndrome (ORPHA:1299, occasional)
- CDH15: intellectual developmental disorder, autosomal dominant 3 (OMIM:612580, 1/5)
- CDH23: Prolactinoma (ORPHA:2965, occasional); TSH-secreting pituitary adenoma (ORPHA:91347, occasional)
- CDK10: Al Kaissi syndrome (OMIM:617694, 2/9)
- CDK13: congenital heart defects, dysmorphic facial features, and intellectual developmental disorder (OMIM:617360, very rare)
- CDK19: Non-specific early-onset epileptic encephalopathy (ORPHA:442835, frequent); developmental and epileptic encephalopathy, 87 (OMIM:618916, 3/3)
- CDK4: primary autosomal recessive microcephaly 31 (OMIM:621507, 1/1)
- CDK5: lissencephaly 7 with cerebellar hypoplasia (OMIM:616342, 10/10)
- CDK8: intellectual developmental disorder with hypotonia and behavioral abnormalities (OMIM:618748, 2/12)
- CDKL5: Early infantile developmental and epileptic encephalopathy (ORPHA:1934, obligate); Atypical Rett syndrome (ORPHA:3095, very frequent); developmental and epileptic encephalopathy, 2 (OMIM:300672, 3/5)
- CDON: Pituitary stalk interruption syndrome (ORPHA:95496, occasional); Semilobar holoprosencephaly (ORPHA:220386, frequent); Microform holoprosencephaly (ORPHA:280200, occasional); 3 more
- CELF2: Non-specific early-onset epileptic encephalopathy (ORPHA:442835, frequent); developmental and epileptic encephalopathy 97 (OMIM:619561, 4/5)
- CEP104: Isolated Joubert syndrome (ORPHA:475, occasional)
- CEP120: Joubert syndrome with ocular anomaly (ORPHA:220493, occasional); Isolated Joubert syndrome (ORPHA:475, occasional)
- CEP164: nephronophthisis 15 (OMIM:614845, 1/7)
